Organism: Homo sapiens
Source: Alliance of Genome Resources disease annotations
Evidence codes: IEA electronic annotation

Associated genes (2):
- IL10RA (interleukin 10 receptor subunit alpha): marker via orthology, IEA based on Il10ra (Rno)
- IL10 (interleukin 10): marker via orthology, IEA based on Il10 (Rno)

Further genes annotated to more specific terms (153):
ABCD1, LMNB1, TMEM106B, CNP, STK36, KIF27, FTL, TIMP1, EPRS1, PANK3, AQP1, SLC35B2, SNCG, AIMP1, DCAKD, CFAP43, PLP1, FOLR1, MMP9, HSPD1, BORCS7, ACSBG1, ZIC1, DARS2, GFAP,
HTRA1, ATP11A, NPHP3, RARS1, CWH43, ACOX1, CCDC88C, SDHA, CSF1R, PANK2, HIKESHI, ELOVL1, P4HB, HEPACAM, ACSBG2, EIF2B4, DPCD, BCAN, TMEM163, HYCC2, LAMB1, MMP10, EIF2S3, EIF2B3, CCDC22,
EIF2B1, ITGB1, RNASET2, ZNF423, AQP4, E2F5, PANK1, SNCA, ACBD5, NME7, POLR1D, CLCN2, WASHC5, PLA2G6, CCDC85C, AIMP2, SMARCC1, DEGS1, ZIC4, RNF220, NDUFAB1, MYO9A, TMEM63A, ULK4, EIF2S2,
MLC1, NME5, PYCR2, ABCD3, PEX5, GJC2, CRB2, NOTCH3, CCDC39, SEC24D, POLR3K, MBOAT7, POLR1C, MAL, HYDIN, AARS2, CST3, CRAT, MMP2, C19orf12, FTH1, SOX3, UFM1, TMEM67, HMGB1,
KIF7, PPARA, PANK4, ACER3, PPCDC, NKX6-2, ELOVL7, POLR3A, BOK, WIPI2, GPRC5B, TRIP12, SOD2, AP1S2, CELSR2, TRIM71, EIF2B2, ABCD2, EIF2B5, AK7, VPS35L, EIF2S3B, REPS1, VPS11, SNCB,
FBP2, NAGA, TUBB4A, L1CAM, HDAC6, AK8, COASY, MPDZ, AK9, TANGO2, LSM7, WIPI1, HYLS1, ADD1, POLR1A, EIF2S1, ZIC3, NTF3, CLDN11, POMK, AARS1, WDR81, HYCC1, DPYSL5, POLG,
WDR45, ASPA, POLR3B

Disease: cerebral degeneration
A brain disease that is characterized by loss of structure or function of neurons, including death of neurons and loss of brain tissue.
Identifier: DOID:1443
Synonyms: brain degeneration
Parent terms: is a brain disease
Child terms with annotated genes: Alpers-Huttenlocher syndrome (2); leukodystrophy (76); hydrocephalus (54); neuroaxonal dystrophy (25)
